HEL
Homo sapiens, Enrichr library DepMap CRISPR GeneDependency CellLines 2023

Set type: genes whose CRISPR knockout reduces the fitness of a cancer cell line
Resource: https://depmap.org/

Genes (499):
ABHD11, ABHD15, ACD, ACOX1, ACSL3, ACSL4, ADAMTS10, ADGRD1, ADGRL1, ADSS2, AHCYL1, AMBRA1, AP2A1, AP3B1, APC, AQP7, ARF6, ARHGAP11A, ARID2, ARID3B, ARID4B, ATG4D, ATG9A, ATIC, ATP1B3,
ATP5MC1, ATP5MG, ATXN2L, B3GNT2, BAP1, BCAP31, BCAS3, BCL2L13, BET1, BIRC2, BIRC6, BLOC1S3, BMF, BNIP3, BPNT1, BRD2, BRIP1, BRMS1, C12orf56, C17orf58, C18ORF21, C1QTNF4, CACYBP, CAD, CAMKMT,
CARF, CARM1, CASC3, CAST, CBFB, CCDC12, CCDC184, CCND3, CD1D, CD276, CD2BP2, CD300C, CDC25A, CDC37L1, CDH15, CDK2AP1, CDK6, CDS2, CEP135, CER1, CHCHD3, CHKA, CHTF18, CIT, CITED4,
CKS2, CLK2, CLK3, CMIP, CMTR2, CNOT11, CNOT9, COA3, COA5, COA7, COP1, CORO6, COX10, COX11, COX5B, COX6C, CPAMD8, CREBBP, CREG1, CRTC3, CTAGE9, CTDNEP1, CUL4A, CYB561D1, CYB5B,
CYP27B1, DALRD3, DAXX, DBP, DDA1, DDN, DDRGK1, DEFB115, DENND2D, DEPDC5, DERL2, DHODH, DHX40, DIP2B, DIPK1A, DLD, DLST, DMBT1, DMKN, DNAJA1, DNAJB11, DNAJC14, DND1, DOLK, DPM1,
DPM2, DPM3, DPY30, DROSHA, DSCC1, DUXA, DYRK1A, EDRF1, EFNA3, EFR3A, EHMT2, EIF3K, EIF4E2, EIF4EBP1, EIF5B, ELF2, ELOA, ELOF1, EMC4, EMC6, EMSY, ENSA, EP300, EPB42, FADD,
FAF2, FAM50A, FARS2, FBLN7, FBXW7, FCHO1, FGFBP3, FIBP, FIS1, FLI1, FLII, FOXL2, FOXO3B, FPGS, GATA1, GCN1, GCSH, GFI1B, GGT7, GIGYF2, GLRX5, GMNN, GNAZ, GNG10, GNG5,
GOLGA8M, GPATCH1, GSE1, GTSE1, H2AC8, H3C1, H3C11, HEXIM1, HIPK1, HMGCL, HNRNPA1, HNRNPR, HOXB5, HSPA4, HUS1, ICAM5, IDH3A, IMMT, IMPDH2, INSL6, IPMK, IPPK, ITGA4, JAK2, KCNJ4,
KDM4C, KDM5A, KIAA1143, KIAA2013, KIF14, KIFBP, KMT2D, KPNA4, KRABD5, KRTAP10-9, LAMTOR4, LCE3A, LDB1, LIAS, LIN54, LMO2, LRRC37A3, LRRC8E, LSM12, LTN1, LURAP1L, MACROH2A1, MAGT1, MANF, MARCHF5,
MBD3, MBTPS2, MEAF6, MED10, MED13L, MED15, MED16, MED19, MED23, MED24, MED25, MEMO1, MFSD1, MICOS10, MIMS1, MIOS, MLX, MNT, MPHOSPH6, MPL, MRPL14, MRPL19, MRPL28, MRPL48, MRPL50,
MRPS30, MSN, MT1G, MT2A, MTF1, MTHFD1, MYB, MYBL2, MYG1, MYO9B, MZF1, MZT2A, NACA2, NAMPT, NCOA4, NCS1, NDE1, NDUFA2, NDUFB6, NDUFB8, NDUFS2, NECAB3, NFE2, NFE2L3, NFIB,
NISCH, NME2, NMS, NPRL2, NSMCE1, NXT1, OR10K1, OR1D5, OR6C6, OR6K2, OR9I1, OTUB1, OTUD5, OTX1, P3H4, PARL, PARN, PC, PDCD6IP, PDZD4, PEX1, PEX13, PEX19, PEX26, PEX5,
PEX6, PGP, PHF12, PIAS1, PIGH, PIK3R4, PITRM1, PLAC9, PLAGL2, PLIN4, PLPP6, PMM2, PMVK, PNRC2, POLQ, POLR1D, POLR1G, POT1, PPM1G, PPP2R2A, PPP4R3A, PRCC, PRKCSH, PRKRIP1, PRPF39,
PRRT2, PSME2, PSMF1, PSMG1, PSRC1, PSTK, PTAR1, PTGER3, PUM3, PYM1, QRICH1, QTRT1, RAB10, RAB11A, RAB34, RAB7A, RAC3, RANBP1, RARS2, RBM15, RBM33, RCOR1, RCOR2, REST, REV3L,
RFC1, RFK, RGP1, RHOA, RHOF, RIF1, RIGI, RLN2, RMI2, RNF11, RNF168, RNF31, RNF40, RPIA, RPP25L, RPRD2, RRAGA, RUNX1, SACK1C, SAXO1, SCAF1, SCAF8, SCAND1, SCG5, SCO2,
SDCBP, SDF2L1, SDHB, SEC62, SELENOT, SELENOW, SEPHS2, SEPTIN12, SERINC4, SETD1B, SETD5, SHC1, SHMT1, SIGLEC11, SINHCAF, SLC19A1, SLC25A19, SLC25A26, SLC25A38, SLC25A41, SLC35A2, SLC36A1, SLC39A10, SLC3A2, SLC7A1,
SLC7A5, SLF2, SLX9, SMG8, SMIM3, SMTN, SOS1, SOWAHC, SP1, SP2, SPAG5, SPATA6L, SPICE1, SPINT1, SREBF1, SRSF4, ST7, STAG2, STAT5A, STEEP1, STK39, STN1, STX4, SUZ12, TACC3,
TADA2A, TAF6L, TAFAZZIN, TBX3, TCERG1, TCF7L1, TEDC2, TEN1, THAP3, TIE1, TKT, TM9SF4, TMEM185B, TMEM39B, TMSB10, TMX2, TNPO1, TOR2A, TRAF4, TRIM45, TRIM61, TRIP12, TSC2, TSC22D2, TSPAN1,
TUBD1, TUBE1, TUSC1, TYRO3, TYRP1, TYW2, UBA6, UBA7, UBE2A, UBE2E3, UBE2K, UBE2S, UBE2Z, UBR5, UBXN4, ULBP2, UMPS, UQCRQ, USP14, USP18, UTP14A, VAPA, VCPIP1, VMA21, VOPP1,
VPS4A, VPS52, WAC, WASHC2C, WASHC3, WDR48, WDR86, XAGE3, XTBD1, YPEL1, YPEL3, YTHDF2, ZDHHC18, ZDHHC20, ZEB2, ZFAND5, ZFC3H1, ZFP36L2, ZFPM1, ZMIZ1, ZMYND8, ZNF384, ZNF468, ZNF593
